ALDH3A1 (Homo sapiens): relations recorded in curated interaction databases

ALDH3A1 interacts with ACAD9 (BioGRID) [PMID 33961781]; AGPAT1 (BioGRID) [PMID 33961781]; AGR2 (BioGRID) [PMID 31436131]; ALDH3A2 (IntAct/BioGRID) [PMID 28514442, 33961781]; ALOX12B (BioGRID) [PMID 33961781]; ANXA2 (BioGRID) [PMID 31436131]; ARG1 (BioGRID) [PMID 33961781]; AZGP1 (BioGRID) [PMID 33961781]; BPHL (BioGRID) [PMID 33961781]; C1orf35 (BioGRID) [PMID 33961781]; CASP14 (BioGRID) [PMID 31436131, 33961781]; CCR1 (BioGRID) [PMID 33961781]; CDSN (BioGRID) [PMID 33961781]; CORO1C (BioGRID) [PMID 33961781]; CPN1 (BioGRID) [PMID 33961781]; CST6 (BioGRID) [PMID 33961781]; CSTA (BioGRID) [PMID 31436131]; DCD (BioGRID) [PMID 31436131]; DSC3 (BioGRID) [PMID 33961781]; EBF2 (BioGRID) [PMID 33961781]; ECM1 (BioGRID) [PMID 33961781]; FANCD2 (BioGRID) [PMID 31180492]; FBXL12 (BioGRID) [PMID 26124079]; FKBP6 (IntAct/BioGRID) [PMID 32296183]; FLG (BioGRID) [PMID 33961781].
ALDH3A1 interacts with FNDC5 (BioGRID) [PMID 33961781]; FRMD1 (IntAct/BioGRID) [PMID 28514442, 33961781]; GOT1 (BioGRID) [PMID 33961781]; GPR18 (IntAct/BioGRID) [PMID 26186194, 28514442, 33961781]; H2AC20 (IntAct/BioGRID) [PMID 28514442]; HAL (BioGRID) [PMID 33961781]; HNF4A (BIND) [PMID 14988562]; HSCB (IntAct/BioGRID) [PMID 28380382]; HSF2 (BioGRID) [PMID 33961781]; IGHG1 (IntAct) [PMID 28514442]; IGHG2 (IntAct) [PMID 28514442]; IGHG3 (IntAct) [PMID 28514442]; IGKC (IntAct) [PMID 28514442]; IGLL5 (IntAct/BioGRID) [PMID 28514442, 33961781]; IL37 (BioGRID) [PMID 33961781]; KLK5 (BioGRID) [PMID 33961781]; KLK7 (BioGRID) [PMID 33961781]; KPRP (BioGRID) [PMID 33961781]; LCN1 (BioGRID) [PMID 31436131]; LIPH (BioGRID) [PMID 26186194]; MBNL1 (BioGRID) [PMID 33961781]; NCCRP1 (BioGRID) [PMID 33961781]; NSUN6 (BioGRID) [PMID 35831314]; ONECUT1 (BIND) [PMID 14988562]; OR13C3 (BioGRID) [PMID 33961781].
ALDH3A1 interacts with OR2A4 (BioGRID) [PMID 33961781]; P2RX6 (BioGRID) [PMID 33961781]; PIGT (BioGRID) [PMID 33961781]; POT1 (IntAct/BioGRID) [PMID 21044950]; PPP2R2B (BioGRID) [PMID 33961781]; PPP2R5A (BioGRID) [PMID 28514442]; PPP2R5B (BioGRID) [PMID 28514442]; PPP2R5C (BioGRID) [PMID 28514442, 33961781]; PRDX1 (BioGRID) [PMID 31436131]; PRXL2A (BioGRID) [PMID 33961781]; PSMD10 (BioGRID) [PMID 28514442]; RCCD1 (IntAct/BioGRID) [PMID 28514442, 33961781]; RNASE7 (BioGRID) [PMID 33961781]; SBSN (BioGRID) [PMID 33961781]; SERPINA12 (BioGRID) [PMID 33961781]; SRF (IntAct/BioGRID) [PMID 21988832]; SRRT (BioGRID) [PMID 33961781]; SSUH2 (BioGRID) [PMID 33961781]; TGM1 (BioGRID) [PMID 33961781]; TGM3 (BioGRID) [PMID 33961781]; TGM5 (BioGRID) [PMID 33961781]; TMEM276 (IntAct/BioGRID) [PMID 21988832]; TRAF3 (BioGRID) [PMID 34745083]; TRIM67 (BioGRID) [PMID 36215168]; TXN (BioGRID) [PMID 31436131].
ALDH3A1 interacts with UCP2 (BioGRID) [PMID 26186194, 33961781]; WWOX (BioGRID) [PMID 24550385]; ZC3HC1 (BioGRID) [PMID 33961781]; ZFTRAF1 (IntAct/BioGRID) [PMID 21988832]; ZNF446 (IntAct/BioGRID) [PMID 28514442, 33961781]; ZRANB1 (BioGRID) [PMID 35944360].